microRNA: dme-miR-308
Species: Drosophila melanogaster
Database: miRecords validated targets

Validated targets (2):
- grim (grim): PMID 15989958
- skl (sickle): PMID 15989958
